Gene set: TG(18:3(9Z,12Z,15Z)/22:5(7Z,10Z,13Z,16Z,19Z)/18:4(6Z,9Z,12Z,15Z))
Species: Homo sapiens
Database: Harmonizome dataset HMDB Metabolites of Enzymes
Link: http://www.hmdb.ca/metabolites/HMDB55338
Set type: metabolite
Association: protein-metabolite associations by manual literature curation
Measurement: association by literature curation

Genes (34):
APOA1, APOA4, APOA5, APOB, APOC3, APOE, CD36, CEL, CES1, CETP, CPT1A, CPT1B, CPT2, DGAT1, DGAT2, LIPA, LIPC, LIPE, LIPF, LIPG, LPL, MGLL, MOGAT1, MOGAT2, MOGAT3,
MTTP, P4HB, PLB1, PNLIP, PNLIPRP1, PNLIPRP2, PNPLA3, PNPLA4, SLC27A1
